MP_BRITTLE_TEETH
Mus musculus, MSigDB 2026.2.Mm, Mammalian Phenotype Ontology

fragile and likely to break teeth

Exact source: MP:0000126

Members (11):
- Amelx (amelogenin, X-linked)
- Dspp (dentin sialophosphoprotein)
- Gja1 (gap junction protein, alpha 1)
- Grem2 (gremlin 2, DAN family BMP antagonist)
- Msx2 (msh homeobox 2)
- Nectin1 (nectin cell adhesion molecule 1)
- Nfic (nuclear factor I/C)
- Satb2 (special AT-rich sequence binding protein 2)
- Slc39a13 (solute carrier family 39 (metal ion transporter), member 13)
- Slc4a4 (solute carrier family 4 (anion exchanger), member 4)
- Sp6 (trans-acting transcription factor 6)
